Organism: Homo sapiens
Source: Orphanet rare diseases and associated genes

Associated genes (1):
- NR4A2 (nuclear receptor subfamily 4 group A member 2): disease-causing germline mutation(s), PMID:32366965

Disease: Developmental delay-language impairment-dopa responsive dystonia-parkinsonism syndrome due to a NR4A2 point mutation
Identifier: ORPHA:660012
Parent terms: is a Developmental delay-language impairment-dopa responsive dystonia-parkinsonism syndrome
